5S class rRNA transcription by RNA polymerase III
Xenopus tropicalis, Gene Ontology annotations

The synthesis of 5S ribosomal RNA (rRNA), or an equivalent rRNA, from a DNA template by RNA polymerase III (Pol III), originating at a type 1 RNA polymerase III promoter.

Identifier: GO:0042791
Synonyms: 5S rRNA transcription
Parent terms: is a transcription by RNA polymerase III; is a rRNA transcription
Aspect: biological process
Evidence codes: IBA biological aspect of ancestor

Genes annotated directly (3):
- gtf3c1 (general transcription factor IIIC subunit 1): involved in, IBA
- gtf3c2 (general transcription factor IIIC subunit 2): involved in, IBA
- gtf3c5 (general transcription factor IIIC subunit 5): involved in, IBA
